increased airway resistance
Mus musculus (genes given as human orthologs), Harmonizome dataset MPO Gene-Phenotype Associations

greater opposition to flow of air caused by the forces of friction, measured as the ratio of driving pressure to the rate of air flow (Mammalian Phenotype Ontology, MP_0010935)

Link: http://www.informatics.jax.org/searches/Phat.cgi?id=MP:0010935
Set type: phenotype
Association: gene-phenotype associations from phenotyping studies of knockout mice
Measurement: association by various assays depending on phenotype

Genes (7):
APOE AQP5 CAV1 CCR4 LPAR2 NPAS3 SFTPC
